IK (Homo sapiens): relations recorded in curated interaction databases

IK interacts with ACTC1 (BioGRID) [PMID 30890647]; ADGB (IntAct/BioGRID) [PMID 30021884]; ANO7 (BioGRID) [PMID 32176628]; APEX1 (BioGRID) [PMID 34079125]; APP (BioGRID) [PMID 21832049]; AR (BioGRID) [PMID 33640491]; ARGLU1 (IntAct/BioGRID) [PMID 30021884]; ATG16L1 (BioGRID) [PMID 30196744]; ATM (BioGRID) [PMID 32377397]; AURKA (IntAct) [PMID 24996188]; BCLAF1 (BioGRID) [PMID 35831314]; BIRC3 (BioGRID) [PMID 30948266]; BMI1 (BioGRID) [PMID 24457600]; BRD4 (BioGRID) [PMID 31239290, 32416067]; C9orf78 (BioGRID) [PMID 35241646]; CALML3 (BioGRID) [PMID 33961781]; CASP8 (IntAct) [PMID 34591642]; CCNF (BioGRID) [PMID 33729478]; CDC5L (BioGRID) [PMID 29395067]; CDK11B (BioGRID) [PMID 35831314]; CEP70 (IntAct/BioGRID) [PMID 25416956]; CERK (IntAct/BioGRID) [PMID 26496610]; CHD3 (IntAct/BioGRID/HPRD) [PMID 16169070, 28977666]; CHD4 (BioGRID) [PMID 28977666]; CIC (BioGRID) [PMID 29844126].
IK interacts with CIP2A (IntAct) [PMID 24996188]; CIT (BioGRID) [PMID 31586073]; COIL (BioGRID) [PMID 34079125]; CTNNBL1 (IntAct/BioGRID) [PMID 22365833]; CUL7 (BioGRID) [PMID 24711643]; DDRGK1 (BioGRID) [PMID 32807901]; DDX21 (BioGRID) [PMID 22939629]; DDX23 (IntAct/BioGRID) [PMID 26186194, 28514442, 33961781, 34079125]; DDX41 (IntAct) [PMID 25920683]; DDX6 (IntAct/BioGRID) [PMID 32296183]; DHX40 (BioGRID) [PMID 34079125]; DHX8 (BioGRID) [PMID 34079125]; DNAJB6 (IntAct) [PMID 32814053]; DOT1L (BioGRID) [PMID 35850772]; DR1 (IntAct) [PMID 32814053]; DUSP23 (IntAct/BioGRID) [PMID 28514442]; E2F1 (IntAct) [PMID 34591642]; EFTUD2 (IntAct/BioGRID) [PMID 22365833]; EGLN3 (IntAct/BioGRID) [PMID 32296183]; EIF4A3 (BioGRID) [PMID 29395067]; EP300 (BioGRID) [PMID 33742100]; ESR1 (IntAct/BioGRID) [PMID 31527615]; ESR2 (BioGRID) [PMID 29509190]; EZH1 (BioGRID) [PMID 33961781]; FANCC (BioGRID) [PMID 14499622].
IK interacts with FKBP6 (IntAct/BioGRID) [PMID 26186194, 28514442, 33961781]; FMR1 (IntAct) [PMID 31413325]; FRA10AC1 (IntAct/BioGRID) [PMID 22365833]; FXR1 (IntAct/BioGRID) [PMID 21653829]; G3BP1 (BioGRID) [PMID 26777405]; GATA4 (BioGRID) [PMID 35182466]; GLDC (BioGRID) [PMID 34244482]; GRB2 (IntAct/BioGRID) [PMID 18230642, 18624398]; GTF2B (IntAct) [PMID 32814053]; H2BC10 (BioGRID) [PMID 34079125]; H2BC4 (BioGRID) [PMID 34079125]; H2BC6 (BioGRID) [PMID 34079125]; H2BC7 (BioGRID) [PMID 34079125]; H2BC8 (BioGRID) [PMID 34079125]; H3C1 (IntAct/BioGRID) [PMID 29568061]; H3C10 (IntAct/BioGRID) [PMID 29568061]; H3C11 (IntAct/BioGRID) [PMID 29568061]; H3C12 (IntAct/BioGRID) [PMID 29568061]; H3C2 (IntAct/BioGRID) [PMID 29568061]; H3C3 (IntAct/BioGRID) [PMID 29568061]; H3C4 (IntAct/BioGRID) [PMID 29568061]; H3C6 (IntAct/BioGRID) [PMID 29568061]; H3C7 (IntAct/BioGRID) [PMID 29568061]; H3C8 (IntAct/BioGRID) [PMID 29568061]; H4C1 (BioGRID) [PMID 30804502].
IK interacts with H4C11 (BioGRID) [PMID 30804502]; H4C12 (BioGRID) [PMID 30804502]; H4C13 (BioGRID) [PMID 30804502]; H4C14 (BioGRID) [PMID 30804502]; H4C15 (BioGRID) [PMID 30804502]; H4C16 (BioGRID) [PMID 30804502]; H4C2 (BioGRID) [PMID 30804502]; H4C3 (BioGRID) [PMID 30804502]; H4C4 (BioGRID) [PMID 30804502]; H4C5 (BioGRID) [PMID 30804502]; H4C6 (BioGRID) [PMID 30804502]; H4C8 (BioGRID) [PMID 30804502]; H4C9 (BioGRID) [PMID 30804502]; HDAC11 (IntAct/BioGRID) [PMID 23752268]; HNRNPU (BioGRID) [PMID 22939629]; IFI27L1 (BioGRID) [PMID 33961781]; JUN (IntAct) [PMID 25609649]; KAT5 (IntAct/BioGRID/HPRD) [PMID 16169070]; KDM1A (IntAct/BioGRID) [PMID 23455924]; KIF14 (BioGRID) [PMID 31586073]; KIF20A (BioGRID) [PMID 31586073]; LIMA1 (IntAct/BioGRID) [PMID 30021884]; LMNA (IntAct) [PMID 32814053]; LOXL2 (IntAct/BioGRID) [PMID 28514442]; LSM2 (BioGRID) [PMID 29395067].
IK interacts with LUC7L2 (IntAct/BioGRID) [PMID 26186194, 28514442]; MBD3 (IntAct/BioGRID) [PMID 32296183]; MEN1 (BioGRID) [PMID 35850772]; MFAP1 (IntAct/BioGRID) [PMID 22365833]; MKI67 (IntAct/BioGRID) [PMID 26949251]; MND1 (IntAct/BioGRID) [PMID 26496610]; MRFAP1 (BioGRID) [PMID 33961781]; MRFAP1L1 (BioGRID) [PMID 33961781]; MSH2 (BioGRID) [PMID 22939629]; MYBBP1A (BioGRID) [PMID 22939629]; MYC (IntAct/BioGRID) [PMID 21150319, 29467282, 30415952, 35013218, 36424410]; MYCN (BioGRID) [PMID 35013218]; NCBP3 (IntAct) [PMID 32960270]; NCSTN (BioGRID) [PMID 22939629]; NDN (BioGRID) [PMID 32529326]; NFX1 (BioGRID) [PMID 31059266]; NIFK (BioGRID) [PMID 34079125]; NKAPD1 (IntAct/BioGRID) [PMID 28514442]; NOLC1 (BioGRID) [PMID 22939629]; NTRK1 (BioGRID) [PMID 25921289]; NUP62 (IntAct/BioGRID/HPRD) [PMID 16169070]; NUPR1 (BioGRID) [PMID 32780723]; OBSL1 (BioGRID) [PMID 24711643]; OGT (BioGRID) [PMID 32994395]; OPTN (IntAct) [PMID 32814053].
IK interacts with PDHA1 (IntAct/BioGRID) [PMID 29128334]; PFN2 (IntAct/BioGRID/HPRD) [PMID 16169070]; PHGDH (BioGRID) [PMID 22939629]; PML (BioGRID) [PMID 34795231]; POLR1G (BioGRID) [PMID 34079125]; PPIE (BioGRID) [PMID 27684187]; PPP2CB (IntAct/BioGRID) [PMID 27880917]; PPP2R5E (BioGRID) [PMID 26344197]; PRC1 (BioGRID) [PMID 31586073]; PRKN (BioGRID) [PMID 35256949]; PRMT1 (BioGRID) [PMID 34728620]; PRP4K (BioGRID) [PMID 35271311]; PRPF6 (IntAct/BioGRID) [PMID 22365833]; PRPF8 (BioGRID) [PMID 28515276]; PUF60 (BioGRID) [PMID 33961781]; QARS1 (IntAct/BioGRID) [PMID 32296183]; RAB8B (BioGRID) [PMID 35271311]; RACK1 (IntAct/BioGRID) [PMID 22365833]; RAD18 (BioGRID) [PMID 31076518]; RANBP2 (BioGRID) [PMID 22939629]; RBM10 (IntAct/BioGRID) [PMID 22365833]; RBM14 (BioGRID) [PMID 22939629]; RBM39 (BioGRID) [PMID 28302793]; RICTOR (BioGRID) [PMID 35973513]; RNF113A (IntAct/BioGRID) [PMID 22365833].
IK interacts with RNF2 (BioGRID) [PMID 24457600]; RNPS1 (BioGRID) [PMID 33961781]; RPL27 (BioGRID) [PMID 35831314]; RPL31 (BioGRID) [PMID 34079125]; RPS7 (BioGRID) [PMID 22939629]; SAFB2 (BioGRID) [PMID 22939629]; SAP18 (BioGRID) [PMID 22939629]; SEPTIN7 (BioGRID) [PMID 22939629]; SIRT7 (BioGRID) [PMID 22586326]; SLC16A11 (IntAct) [PMID 28666119]; SLX4 (BioGRID) [PMID 37071664]; SMARCA5 (BioGRID) [PMID 22939629]; SMU1 (IntAct/BioGRID) [PMID 22365833, 26186194, 26344197, 28514442, 31076555, 32296183 and 3 more]; SNIP1 (IntAct/BioGRID) [PMID 22365833, 30404004]; SNRNP40 (BioGRID) [PMID 33961781]; SNRNP70 (BioGRID) [PMID 29802200]; SNRPA (BioGRID) [PMID 35271311]; SNRPB (BioGRID) [PMID 35271311]; SNRPC (BioGRID) [PMID 35271311]; SNRPE (IntAct/BioGRID) [PMID 28514442]; SNRPF (BioGRID) [PMID 35271311]; SNW1 (IntAct/BioGRID) [PMID 20467437]; SPRED1 (IntAct) [PMID 32814053]; SQSTM1 (BioGRID) [PMID 30581152]; SRCAP (BioGRID) [PMID 22939629].
IK interacts with SRSF1 (BioGRID) [PMID 22939629]; SRSF10 (BioGRID) [PMID 22939629]; SRSF11 (BioGRID) [PMID 22939629]; SRSF3 (BioGRID) [PMID 22939629]; SRSF5 (BioGRID) [PMID 22939629]; SRSF7 (BioGRID) [PMID 22939629]; STAU1 (BioGRID) [PMID 36232890]; SUPT16H (BioGRID) [PMID 22939629]; SUPT5H (IntAct/HPRD) [PMID 16169070]; TAF15 (BioGRID) [PMID 29884807]; TERF2IP (BioGRID) [PMID 34079125]; THOC1 (IntAct/BioGRID) [PMID 22365833, 22939629]; THRAP3 (BioGRID) [PMID 22939629]; TIPARP (BioGRID) [PMID 35439318]; TOE1 (IntAct/BioGRID) [PMID 22365833]; TOLLIP (BioGRID) [PMID 33961781]; TOP1 (BioGRID) [PMID 22939629, 35271311]; TOP2B (BioGRID) [PMID 22939629]; TPR (BioGRID) [PMID 22939629]; TRA2A (BioGRID) [PMID 22939629]; TRIM28 (BioGRID) [PMID 29955894]; TRIM55 (BioGRID) [PMID 31391242]; TRIM63 (BioGRID) [PMID 31391242]; TRIM67 (BioGRID) [PMID 36215168]; TSSC4 (IntAct/BioGRID) [PMID 26186194, 28514442, 33961781].
IK interacts with TTC14 (IntAct/BioGRID) [PMID 22365833]; U2AF1 (BioGRID) [PMID 22939629]; U2AF2 (BioGRID) [PMID 22939629]; UFL1 (BioGRID) [PMID 32807901]; USP47 (BioGRID) [PMID 32377397]; VTN (BioGRID) [PMID 22939629]; WDR18 (BioGRID) [PMID 22939629]; WIF1 (BioGRID) [PMID 33961781]; WWOX (BioGRID) [PMID 24550385]; XAB2 (IntAct/BioGRID) [PMID 22365833]; XPO1 (BioGRID) [PMID 26673895]; XRCC6 (BioGRID) [PMID 30585729]; ZC3H18 (BioGRID) [PMID 29298432]; ZCCHC10 (IntAct/BioGRID) [PMID 22365833]; ZNF326 (BioGRID) [PMID 22939629]; ZNF330 (BioGRID) [PMID 34079125]; ZNF830 (IntAct/BioGRID) [PMID 22365833]; ZRANB1 (BioGRID) [PMID 35944360].
IK is in a complex with ACIN1 (CORUM) [PMID 12226669]; ALYREF (CORUM) [PMID 12226669]; AQR (CORUM) [PMID 12226669]; BCAS2 (CORUM) [PMID 12226669]; BUD13 (CORUM) [PMID 12226669]; BUD31 (CORUM) [PMID 12226669]; CACTIN (CORUM) [PMID 12226669]; CD2BP2 (CORUM) [PMID 12226669]; CDC40 (CORUM) [PMID 12226669]; CDC5L (CORUM) [PMID 12226669]; CDK12 (CORUM) [PMID 12226669]; CFAP20 (CORUM) [PMID 12226669]; CIRBP (CORUM) [PMID 12226669]; CPSF6 (CORUM) [PMID 12226669]; CRNKL1 (CORUM) [PMID 12226669]; CTNNBL1 (CORUM) [PMID 12226669]; CWC15 (CORUM) [PMID 12226669]; CWC22 (CORUM) [PMID 12226669]; DDX17 (CORUM) [PMID 12226669]; DDX23 (CORUM) [PMID 12226669]; DDX39B (CORUM) [PMID 12226669]; DDX3X (CORUM) [PMID 12226669]; DDX41 (CORUM) [PMID 12226669]; DDX46 (CORUM) [PMID 12226669]; DDX5 (CORUM) [PMID 12226669].
IK is in a complex with DHX15 (CORUM) [PMID 12226669]; DHX16 (CORUM) [PMID 12226669]; DHX38 (CORUM) [PMID 12226669]; DHX8 (CORUM) [PMID 12226669]; DHX9 (CORUM) [PMID 12226669]; DNAJC8 (CORUM) [PMID 12226669]; EFTUD2 (CORUM) [PMID 12226669]; EIF4A3 (CORUM) [PMID 12226669]; ESS2 (CORUM) [PMID 12226669]; HTATSF1 (CORUM) [PMID 12226669]; IGF2BP3 (CORUM) [PMID 12226669]; ISY1 (CORUM) [PMID 12226669]; LSM2 (CORUM) [PMID 12226669]; LSM3 (CORUM) [PMID 12226669]; LSM4 (CORUM) [PMID 12226669]; LSM6 (CORUM) [PMID 12226669]; LSM7 (CORUM) [PMID 12226669]; LUC7L3 (CORUM) [PMID 12226669]; MAGOH (CORUM) [PMID 12226669]; MFAP1 (CORUM) [PMID 12226669]; MOV10 (CORUM) [PMID 12226669]; MTREX (CORUM) [PMID 12226669]; NCBP1 (CORUM) [PMID 12226669]; NCBP2 (CORUM) [PMID 12226669]; NUDT21 (CORUM) [PMID 12226669].
IK is in a complex with PABPC1 (CORUM) [PMID 12226669]; PAXBP1 (CORUM) [PMID 12226669]; PLRG1 (CORUM) [PMID 12226669]; PPIE (CORUM) [PMID 12226669]; PPIH (CORUM) [PMID 12226669]; PPIL1 (CORUM) [PMID 12226669]; PPIL2 (CORUM) [PMID 12226669]; PPIL3 (CORUM) [PMID 12226669]; PPM1G (CORUM) [PMID 12226669]; PPWD1 (CORUM) [PMID 12226669]; PRP4K (CORUM) [PMID 12226669]; PRPF18 (CORUM) [PMID 12226669]; PRPF19 (CORUM) [PMID 12226669]; PRPF3 (CORUM) [PMID 12226669]; PRPF31 (CORUM) [PMID 12226669]; PRPF4 (CORUM) [PMID 12226669]; PRPF40A (CORUM) [PMID 12226669]; PRPF6 (CORUM) [PMID 12226669]; PRPF8 (CORUM) [PMID 12226669]; PUF60 (CORUM) [PMID 12226669]; RBM15 (CORUM) [PMID 12226669]; RBM17 (CORUM) [PMID 12226669]; RBM22 (CORUM) [PMID 12226669]; RBM25 (CORUM) [PMID 12226669]; RBM39 (CORUM) [PMID 12226669].
IK is in a complex with RBM8A (CORUM) [PMID 12226669]; RNPS1 (CORUM) [PMID 12226669]; SART1 (CORUM) [PMID 12226669]; SF1 (CORUM) [PMID 12226669]; SF3A1 (CORUM) [PMID 12226669]; SF3A2 (CORUM) [PMID 12226669]; SF3A3 (CORUM) [PMID 12226669]; SF3B1 (CORUM) [PMID 12226669]; SF3B2 (CORUM) [PMID 12226669]; SF3B3 (CORUM) [PMID 12226669]; SF3B4 (CORUM) [PMID 12226669]; SF3B6 (CORUM) [PMID 12226669]; SLU7 (CORUM) [PMID 12226669]; SMNDC1 (CORUM) [PMID 12226669]; SMU1 (CORUM) [PMID 12226669]; SNRNP200 (CORUM) [PMID 12226669]; SNRNP27 (CORUM) [PMID 12226669]; SNRNP40 (CORUM) [PMID 12226669]; SNRNP70 (CORUM) [PMID 12226669]; SNRPA (CORUM) [PMID 12226669]; SNRPA1 (CORUM) [PMID 12226669]; SNRPB (CORUM) [PMID 12226669]; SNRPB2 (CORUM) [PMID 12226669]; SNRPC (CORUM) [PMID 12226669]; SNRPD1 (CORUM) [PMID 12226669].
IK is in a complex with SNRPD2 (CORUM) [PMID 12226669]; SNRPD3 (CORUM) [PMID 12226669]; SNRPE (CORUM) [PMID 12226669]; SNRPF (CORUM) [PMID 12226669]; SNRPG (CORUM) [PMID 12226669]; SNU13 (CORUM) [PMID 12226669]; SNW1 (CORUM) [PMID 12226669]; SPEN (CORUM) [PMID 12226669]; SRRM1 (CORUM) [PMID 12226669]; SRRM2 (CORUM) [PMID 12226669]; SRRT (CORUM) [PMID 12226669]; SRSF1 (CORUM) [PMID 12226669]; SRSF11 (CORUM) [PMID 12226669]; SRSF2 (CORUM) [PMID 12226669]; SRSF3 (CORUM) [PMID 12226669]; SRSF4 (CORUM) [PMID 12226669]; SRSF5 (CORUM) [PMID 12226669]; SRSF6 (CORUM) [PMID 12226669]; SRSF7 (CORUM) [PMID 12226669]; SRSF9 (CORUM) [PMID 12226669]; SYF2 (CORUM) [PMID 12226669]; TCERG1 (CORUM) [PMID 12226669]; TFIP11 (CORUM) [PMID 12226669]; THOC1 (CORUM) [PMID 12226669]; THOC2 (CORUM) [PMID 12226669].
IK is in a complex with THOC3 (CORUM) [PMID 12226669]; THOC5 (CORUM) [PMID 12226669]; THOC6 (CORUM) [PMID 12226669]; THOC7 (CORUM) [PMID 12226669]; TRA2B (CORUM) [PMID 12226669]; TRIR (CORUM) [PMID 12226669]; TXNL4A (CORUM) [PMID 12226669]; U2AF1 (CORUM) [PMID 12226669]; U2AF2 (CORUM) [PMID 12226669]; U2SURP (CORUM) [PMID 12226669]; USP39 (CORUM) [PMID 12226669]; VIRMA (CORUM) [PMID 12226669]; WBP11 (CORUM) [PMID 12226669]; WTAP (CORUM) [PMID 12226669]; XAB2 (CORUM) [PMID 12226669]; ZNF207 (CORUM) [PMID 12226669].